Gene group: Beta-mannosidases (B-MAN)
Species: Drosophila melanogaster
Database: FlyBase gene groups
Identifier: FBgg0001346
Parent terms: subgroup of Mannosidases (MAN)

Members (1):
- beta-Man (beta-Mannosidase)
